Phenotype: antennal lobe glomerulus VC1
Species: Drosophila melanogaster
Database: FlyBase phenotype annotations (phenotypic class, or the anatomical structure affected)
Description: Ventro-central antennal lobe glomerulus of the adult antennal lobe. It lies dorsal to glomerulus VC3.
Identifier: FBbt:00003952
Synonyms: antennal glomerulus VC1
Parent terms: is a adult olfactory antennal lobe glomerulus

Genes whose perturbation gives this phenotype (1):
- mam (mastermind): mam<k1514> PMID:17220884
